Term: inner ear
Species: Mus musculus
Database: TISSUES (Jensen lab), knowledge channel; confidence from 1 to 5
Description: The essential organ of hearing and equilibrium that is located in the temporal bone, is innervated by the auditory nerve, and includes the vestibule, the semicircular canals, and the cochlea.
Identifier: BTO:0000630
Parent terms: part of ear
Child terms with annotated genes: vestibular labyrinth (7)
Aspect: BrendaTissueOBO

Genes annotated directly: confidence 4, UniProtKB-RC (14):
Aida Apod Asic3 Cfap68 Golga7 Kdm5c Myo7b Myrip Nkd2 Rnf180 Scarb1 Scg3 Tmc2 Twf2

Further genes annotated to more specific terms (7):
Dio2 Otof Usp9x Camsap3 Gsdme Coch Spen
